Organism: Saccharomyces cerevisiae S288C
Source: Saccharomyces Genome Database phenotype annotations

Genes whose perturbation gives this phenotype (3):
- ARO10 (phenylpyruvate decarboxylase ARO10): null, classical genetics PMID:32561586
- DLD1 (D-lactate dehydrogenase): null, classical genetics PMID:32561586
- DLD2 (D-lactate dehydrogenase): null, classical genetics PMID:32561586

Phenotype: chemical compound excretion: decreased (benzyl alcohol)
Parent terms: is a chemical compound excretion: decreased
